embryonic pattern specification (GO:0009880)
Drosophila melanogaster, FlyEnrichr library GO Biological Process GeneRIF Predicted zscore

Set type: genes predicted for the term from their co-expression with genes already linked to it

Genes (102):
18w, ab, AGO1, Ance, ara, B-H1, bou, bowl, Cad96Ca, Cad99C, chn, ci, Cirl, comm, crb, dac, Dad, dally, Dlish, Dll, Doc2, dpp, drl, ds, dve,
ec, ed, Egfr, elB, emc, en, Eph, esn, exd, eyg, Fas3, fj, fng, ft, fw, fz2, Gfat1, Gli, grh, grn, gukh, hbs, heph, hh, hth,
ihog, Inx2, Inx3, kkv, knk, lbl, mirr, mth, N, nkd, noc, Nrg, Nrx-IV, numb, ogre, pk, PKD, PlexB, Psi, qsm, rn, rols, salm, salr, sano,
sas, sdk, sdt, Sema2b, Ser, shf, shg, sinu, ss, stan, Sxl, TBPH, Ten-a, TfAP-2, ths, tkv, tnc, Toll-7, toy, trn, uif, vari, vg, wg, wnd,
Wnt5, Zyx
